Transcription factor: ZNF804B (zinc finger protein 804B)
Species: Homo sapiens
Database: ChEA3 tissue library, lymphatic
Content: genes co-expressed with the factor in samples of this tissue

Co-expressed genes (300):
OR8H2, OR56A4, TRIM49B, OR1A1, GCM2, MUC12, GRID2, OR2A12, NXPE4, UBTFL1, SPATA31D3, OR5M1, MARCO, OR1S2, OR2T7, ZP4, MC3R, OR6V1, DYTN, SPANXN5, KCNK18, OR10H3, OR10J3, OR2M3, OR2M4,
OR5M10, SLC6A18, OR2T6, OR10H1, OR51T1, OR51L1, SUN5, OR5AR1, OR2M7, HTR3D, OR10G7, OR4F15, BPIFB6, KRT39, DSG4, MROH2B, OR5K3, OR51A7, KRTAP20-1, LYZL2, SPATA16, CT47A12, OR1S1, OR4S1, OR10H4,
OR4C3, OR4A16, SPPL2C, CYP2A13, OR51A4, OR6Q1, CFAP65, UMOD, DEFB107B, DEFB119, FSHR, OR52M1, SPATA31F2P, SCN10A, ABCC12, NLRP13, OR52K1, HYDIN, GPR149, OR10H2, KRTAP6-3, NPSR1, OR51I2, OR14C36, OR10G8,
MUC17, KIR3DP1, DRD2, OR5T3, PDHA2, SORCS3, OR9A4, POM121L2, OR1N2, PRAMEF22, OR4K17, ELSPBP1, OR4D5, OR5L1, OR51F2, OR1D2, OR51D1, C1orf94, MBD3L3, OR10Q1, OR11H12, TAS1R2, CSHL1, OR52K2, GABRR1,
GPR50, OR10A7, RPTN, PRR21, DEFB103B, OR6K6, LGALS13, DSPP, OR4K2, BPIFC, DEFB106B, OR9Q2, OR2G2, GPRC6A, ZAN, MUC2, NBPF6, OR4C9P, ATP13A5, OR10G3, OR52D1, OR5T1, OR10H5, OR2F2, FRMPD2B,
OR2AG1, OR7C2, SPATA31A1, OR4F17, CT476828.11, CT476828.22, OR11H2, OR4M1, MTNR1A, OR2V2, OR52L1, POTEB3, TGM7, OR4B1, OR4F4, OR4F8P, OR4C10P, DEFB104B, OR1J4, KRTAP9-2, OR52I2, SPATA31C2, DEFB128, AMY2A, SLC22A24,
TRPC7, OR1I1, SATL1, RP11-652G5.1, TRIM48, GOLGA6B, DEFB121, ZNF705CP, KRT76, DEFB105B, KRTAP6-1, GOLGA6A, OR2A14, MYH6, OR5T2, ATP4A, OR2F1, OR4X2, OR4Q3, ALDH7A1P1, BPIFB3, OR10G9, WDR87, OR5L2, OR14I1,
MROH5, SPATA31D1, NXF2B, AC068042.1, SPATS1, SLC6A19, OR4N1P, CWH43, CRISP1, DSCAM, OR4C16, XAGE1B, ZSWIM5P3, GOLGA6L6, MUC7, PRAMEF6, TBC1D21, PPBPP1, CPNE9, SPATA31F1, SPAG11A, OR8I2, CNGA3, INTS6P1, STRA8,
SPATA19, DEFB104A, SPATA31A3, OR4C7P, OR5D18, OR5K4, SPATA31A6, OR5H1, RP11-578F21.4, OR2A2, OR5H14, OR4C6, LPA, MYH13, KIR2DP1, OR2G3, COL6A5, OTOGL, TRIM49C, OR8J1, KRTAP20-2, LCN9, GAGE2E, OR2M1P, CLCN1,
RHO, NXF5, HNRNPCL3, CTD-2200P10.1, GOLGA6D, OR4K1, PRAMEF20, PRAMEF28P, CATSPERD, OR1J2, ADCY8, POTED, TRIM51BP, GABRB1, VWA3A, OR2AT4, SAGE1, OR4C46, NOBOX, PRAMEF25, UBTFL2, OR5M9, DEFB103A, NPVF, OR5AS1,
REXO1L6P, GOLGA6C, KRTAP9-4, TRIM77, OR6B2, PASD1, CIB4, RP11-626K17.5, OR9I1, KRT33A, FRG2EP, SSX3, OR10A3, TRIM42, OPN4, OR10J1, PRR20A, PRR20B, PRR20D, PRR20E, MDGA2, SLC17A6, OR10G4, OR1D5, KRT3,
OR10W1, KIF2B, OR4N5, UBTFL7, OR2L3, OR51S1, TAAR5, PRAMEF12, OR10Z1, TAF1L, OR1E1, OR4X1, ADGRG4, HYDIN2, SPATA31D5P, FLG2, CATSPER4, PGLYRP3, OR8K1, IL9RP2, OR8U1, LRRC74A, OR51G1, OR2M2, CLCNKB
